Organism: Macaca mulatta
Source: Gene Ontology annotations
Aspect: cellular component
Further genes annotated only to more specific terms: 484
Evidence codes: IBA biological aspect of ancestor; IEA electronic annotation; ISS sequence or structural similarity

Genes annotated directly (9):
- ELMOD3 (ELMO domain containing 3): is active in, IBA; IEA
- RAB8A (RAB8A, member RAS oncogene family): colocalizes with, IEA
- F7GAL1: is active in, IEA | located in, IEA
- NPY2R (neuropeptide Y receptor Y2): is active in, IEA; IBA | located in, IEA
- UMOD (uromodulin): is active in, IEA | located in, IEA
- DRD2 (dopamine receptor D2): is active in, IEA | located in, IEA
- AHI1 (Abelson helper integration site 1): located in, IEA; ISS
- SUFU (SUFU negative regulator of hedgehog signaling): located in, IEA | part of, IEA
- ATP6V1D (ATPase H+ transporting V1 subunit D): colocalizes with, IEA

Genes annotated directly: located in, IEA (207):
PTCH1, TMEM237, ADCY3, TEKT3, PDE1C, ADCY5, MICALL1, EML5, RAB10, TUBB, CFAP144, GRIN2B, CFAP263, CDK20, TBC1D30, HTR6, PCARE, ARL2BP, DYNC2I2, DNALI1, CIMIP2A, KIF7, CCDC39, HYDIN, KIF27,
MOK, CCDC42, ANKMY2, ADCY10, ROPN1L, CALCR, MAP4, ENKD1, MYOC, DNAH7, CIMIP2C, AKAP4, CFAP100, CBL, SPAG8, CIMIP1, DNAAF11, GALR3, PKD1, EHD3, DLD, IFT22, NME7, IFT172, GPR88,
TUBB4A, KIF19, F7FQT4, B9D2, RABL2B, TMEM218, CFAP157, PKD2, DNAAF1, RRP7A, WDR11, PDGFRA, KLHL4, SSTR3, TTC8, SEPTIN2, CRYZ, NAXE, NEK4, CFAP221, GLI3, TEDC2, RPGR, KIF3B, TUBB4B,
DRD5, SEL1L2, RILPL1, TTLL3, ACE2, KISS1R, EVC2, PGM1, P2RY1, GLI1, ANO3, FHDC1, OFD1, TUBB3, CEP41, NOTCH2, CYRIB, CFAP20, IFT56, DYNC2LI1, ANXA1, MACIR, CEP19, LDHC, MLF1,
PDCL, RILPL2, RPGRIP1, CFAP36, FLCN, C1H1orf87, CLXN, EVC, USP9X, ENKUR, B9D1, A0A5F7ZKB9, CFAP184, RAB15, HYLS1, LOC710110, LOC696443, CIBAR1, DNAI2, IFT122, DYNC2I1, KIAA1671, TUBD1, SPA17, CFAP73,
MCHR1, CADPS2, DNAI1, IQCE, CIMIP5, NPHP3, CFAP57, CFAP68, TBC1D32, TEKTL1, ODAD3, ANKS6, EHD1, TUBB1, ODF2L, KATNIP, IFT20, SEPTIN9, NRCAM, RAB11A, SEPTIN7, FFAR4, DZANK1, MNS1, GPR83,
HTR7, CFAP45, IFT88, RAB34, PKHD1, STOML3, ARL13B, INPP5E, GLI2, MBD1, DCDC2, TMEM80, GPBP1L1, FANK1, IFT140, TUBB2B, TMEM216, UBXN10, TUBA4A, OCRL, TEDC1, TEKT5, IFT54, SPEF2, CCDC181,
GPR19, TEKT1, GALR2, IFT81, DRD1, MKS1, EFCAB7, CIMIP2B, TTC21A, TEKT4, CCSAP, PDE4C, IFT70A, HOATZ, KIF3A, RPGRIP1L, TTLL6, CFAP126, CCDC38, TEKT2, NPHP1, BBS10, CFAP77, PRLHR, BBS9,
ATP2B2, TTLL8, IFT46, DRC4, LCA5, CKAP2, BBS4

Genes annotated directly: is active in, IBA (17):
- TOGARAM2 (TOG array regulator of axonemal microtubules 2)
- TULP3 (TUB like protein 3)
- USH1C (USH1 protein network component harmonin)
- ELMOD1 (ELMO domain containing 1)
- PROM1 (prominin 1)
- PROM2 (prominin 2)
- TRPV3 (transient receptor potential cation channel subfamily V member 3)
- NME5 (NME/NM23 family member 5)
- TULP1 (TUB like protein 1)
- DLEC1 (DLEC1 cilia and flagella associated protein)
- CATSPERB (cation channel sperm associated auxiliary subunit beta)
- DRC3 (dynein regulatory complex subunit 3)
- TULP2 (TUB like protein 2)
- INTU (inturned planar cell polarity protein)
- IQCB1 (IQ motif containing B1)
- RSPH3 (radial spoke head 3)
- UNC119B (unc-119 lipid binding chaperone B)

Genes annotated directly: located in, IEA | is active in, IBA (14):
- IFT57 (intraflagellar transport 57)
- TMEM138 (transmembrane protein 138)
- TUB (TUB bipartite transcription factor)
- TRPV4 (transient receptor potential cation channel subfamily V member 4)
- INVS (inversin)
- CEP104 (centrosomal protein 104)
- IFT27 (intraflagellar transport 27)
- IFT38 (intraflagellar transport 38)
- WDR19 (WD repeat domain 19)
- IFT43 (intraflagellar transport 43)
- CILK1 (ciliogenesis associated kinase 1)
- IFT74 (intraflagellar transport 74)
- IFT80 (intraflagellar transport 80)
- IFT25 (intraflagellar transport 25)

Genes annotated directly: is active in, IBA | located in, IEA (13):
ALPK1 ANKS3 CCDC66 CFAP47 IFT52 LZTFL1 MAK NEK8 RP2 SMO TOGARAM1 TXNDC15 WHRN

Genes annotated directly: is active in, IEA (4):
- NPR2 (natriuretic peptide receptor 2)
- PTTG1 (PTTG1 regulator of sister chromatid separation, securin)
- SELENOI (selenoprotein I)
- TBX3 (T-box transcription factor 3)

GO term: cilium
A specialized eukaryotic organelle that consists of a filiform extrusion of the cell surface and of some cytoplasmic parts. Each cilium is largely bounded by an extrusion of the cytoplasmic (plasma) membrane, and contains a regular longitudinal array of microtubules, anchored to a basal body.
Identifier: GO:0005929
Synonyms: eukaryotic flagellum; microtubule-based flagellum
Parent terms: is a membrane-bounded organelle; is a plasma membrane bounded cell projection
Child terms with annotated genes: ciliary pocket (2); motile cilium (250); BBSome (9); ciliary rootlet (8); ciliary transition zone (71); ciliary basal body (210); ciliary membrane (80); ciliary plasm (203); ciliary transition fiber (8); ciliary tip (33); ciliary inversin compartment (2); ciliary base (43); non-motile cilium (159); centriolar subdistal appendage (9)
